abnormal development of pronephric kidney
Xenopus tropicalis, Xenbase phenotype annotations

An abnormal development of the pronephric kidney.

Identifier: XPO:0132302

Genes whose perturbation gives this phenotype (1):
- pax8 (paired box 8): CRISPR PMID:26546975; morpholino injection PMID:26546975
